REL human tf ARCHS4 coexpression
Homo sapiens, Enrichr library ARCHS4 TFs Coexp

Set type: genes whose expression correlates most with the named gene across public RNA-seq samples
Resource: http://amp.pharm.mssm.edu/archs4

Genes (299):
GBP4, CFAP54, SMCR8, PCSK5, ITSN2, C8orf74, ZNF445, KCNV1, DDHD1, ZC3H11D, ARL17A, RP5-1120P11.4, DDX31, FAM47E, WHAMMP2, KCNE4, ZNF428, PCSK7, INTU, FKBP2, CCDC144A, DNM1P51, CCDC122, RPL23AP61, STK17A,
TPH2, TTC7B, LY75, FASLG, CLEC16A, SHISA9, SCML4, OLA1P3, ANKRD20A19P, FNBP1, VPS13C, RP11-200A13.2, FRK, RP11-124L9.2, ARAP2, AP000769.1, MYLK3, CLN5, RP11-10O17.1, KRT8P48, STK33, ANKRD36BP2, ALPK1, PLEK, PRDM2,
NEDD4, NADSYN1, SOD2, AC009299.4, SYNE1, ACAP1, RP11-455G16.1, ARID1B, HTRA4, PEAK1, FGF13, ZSWIM8, RP11-574K11.31, RP11-153M7.3, POTEC, ZNFX1, ZBTB7A, WTIP, GLIPR1L2, DPY19L2P2, TNFAIP3, ATM, MIPOL1, SYNE3, VPS4B,
AKR1B15, AC008072.1, RPS15AP24, TET2, GALR1, PUS7L, MX2, ATP9B, CDKL5, ABHD1, ZNF471, SCMH1, LINC02898, MAP3K8, CIITA, CYP3A5, NXNL2, SHLD2P3, TMEM182, SLFN12L, RP11-536C10.3, SZT2, ZNF670-ZNF695, LHFPL5, RPL10P3,
ABCA9, ANKRD44, ORC4, KLRD1, DCUN1D4, RP11-453N18.1, ACSF3, WDPCP, CYB5R5, RPL29P12, EFCAB3, OR4F13P, PA2G4P4, CYP46A1, PCDHA4, CFLAR, ASTN2, FCRL5, ITK, CORO1A, SACK1F, PPIAL4G, TMEM45A, MORC4, DYNAP,
PPP1R7, VPS13B, WHAMMP3, ORC2, INO80C, ATP10B, RPAP2, ACOT11, GSTO2, RP11-526A4.1, ATXN3, SPATA6L, TRAPPC3L, MYORG, ST3GAL4, NCKAP1L, LDHAL6CP, ADAMTSL3, CYLD, MCF2L2, PIK3CG, CMSS1, FSIP2, B4GALNT2, TRIM4,
CD80, PARP8, CHD2, RP11-484L7.2, SPG11, IGFL4, FIP1L1, MCTP2, ASB4, TIGD1, UNC80, SMG1, RP11-51L5.2, C4BPB, GOLGA2P5, UQCRFS1, ZSCAN30, SPTLC3, FAM241A, EPPIN, FAM228B, GH1, GADL1, RP11-47I22.4, ALG11,
ANKLE1, NFKBIZ, RPL7AP3, CYSLTR1, BLOC1S6, IFNAR2, KYNU, CCDC125, CCDC144BP, FOXD4L5, NFX1, CHMP2B, TEX9, RP11-574M7.1, TTC34, LNPEP, NBPF11, KIAA1328, SULT1B1, NR4A3, AL023806.1, AC024560.3, LCA5L, MPV17L, XAF1,
BCL2, KCNB1, KMT2C, RPL19P21, RASEF, NOPCHAP1, TOGARAM2, HNRNPA1P54, MCOLN2, RILPL2, ASB3, SUSD1, NFAT5, ARHGAP15, ZDHHC15, ROCK1P1, TMEM212, TRIM38, ZNF562, HLA-DQA1, DUXAP7, NFKB1, ZNF736, MTRFR, FTO,
KXD1, CFAP69, L2HGDH, ATP8B3, DNAL1, EP400, KLF8, TEX35, FBXO15, HLA-L, MDM4, DELEC1, ZNF37BP, RP11-749H20.3, DNAJC10, CLEC2D, LCP1, CFAP97D1, SMG1P1, SP100, PTPRC, TRAF1, UTS2B, DENND4A, ADAM32,
IGFLR1, TCAF2, AKAP13, RPL29P11, IKZF3, SRD5A1, RPL24, AC009963.6, RP11-475C16.1, PTPN1, HELB, CYB5R4, XRCC2, DOCK2, TTC38, CYTH1, AP000295.9, APOL4, TMC2, HSH2D, AP002962.1, C4orf36, CD83, ERVW-1, ODF2L,
CCDC169, RP5-1063M23.3, RP5-1057J7.1, LINC00933, USP38, APOL6, R3HDM2P2, REXO1L1P, POU5F2, RUNX3, STK4, PRRC2C, DCDC1, CAPS2, ZNF519, ZNF37A, HTN1, CYP21A1P, RP11-465N4.2, PARP15, SFT2D2, SHC4, ADGRE2, RPL23AP19
